Organism: Rattus norvegicus
Source: miEAA, miRWalk GO mature

microRNAs (9):
rno-miR-30a-5p, rno-miR-30d-5p, rno-miR-30c-5p, rno-miR-30e-5p, rno-miR-133a-3p, rno-miR-221-3p, rno-miR-133b-3p, rno-miR-30b-5p, rno-miR-222-3p

microRNA set: GO0043200 response to amino acid stimulus
